Curated Gene Ontology annotations of one organism
Evidence codes: EXP inferred from experiment; IDA direct assay; IEP expression pattern; IGI genetic interaction; IMP mutant phenotype; IPI physical interaction; ISS sequence or structural similarity; TAS traceable author statement

D-amino acid catabolic process (biological process, GO:0019478)
- dao (D-amino-acid oxidase): involved in, ISS

L-glutamine biosynthetic process (biological process, GO:1901704)
- glnA (Glutamine synthetase): involved in, ISS

L-histidine biosynthetic process (biological process, GO:0000105)
- hisN (Histidinol-phosphatase): involved in, IMP PMID:17851715

L-methionine biosynthetic process (biological process, GO:0071265)
- SCO5552 (Regulator): involved in, IMP PMID:23065973

actinorhodin biosynthetic process (biological process, GO:1901112)
- ssgB (Sporulation-specific cell division protein SsgB): involved in, IMP PMID:12900022

adenine catabolic process (biological process, GO:0006146)
- SCO2546 (Adenine deaminase): involved in, IGI PMID:14643670

antibiotic biosynthetic process (biological process, GO:0017000)
- SCO7543 (Crp-family transcriptional regulator): involved in, IMP PMID:23232715
- SCO5223 (Bifunctional albaflavenone monooxygenase/terpene synthase): involved in, IMP (has input (+)-epi-isozizaene; has output albaflavenone) PMID:19858213; involved in, IMP (has output albaflavenone) PMID:18234666
- redD (Transcriptional regulator RedD): involved in, IDA PMID:1435258

asexual sporulation resulting in formation of a cellular spore (biological process, GO:0043936)
- ssgB: involved in, IEP PMID:12111561; involved in, IDA PMID:19567872; involved in, IDA PMID:21205868

cardiolipin biosynthetic process (biological process, GO:0032049)
- clsA (Cardiolipin synthase (CMP-forming)): involved in, IDA PMID:19439403

cell division (biological process, GO:0051301)
- ssgB: involved in, IDA PMID:19567872

cell septum assembly (biological process, GO:0090529)
- ssgB: involved in, IMP PMID:16262781
- ftsZ (Cell division protein FtsZ): involved in, IMP PMID:11115109

cellular response to polyamine macromolecule (biological process, GO:1904584)
- glnA2 (Gamma-glutamylpolyamine synthetase GlnA2): involved in, IMP PMID:35409114

cellular response to salt (biological process, GO:1902075)
- ssgB: involved in, IMP PMID:12900022

chromosome segregation (biological process, GO:0007059)
- topA (DNA topoisomerase 1): involved in, IMP PMID:23913317

detection of redox state (biological process, GO:0051776)
- rsrA (Anti-sigma factor RsrA): involved in, IMP PMID:11251822

ectoine catabolic process (biological process, GO:0042400)
- ectD (Ectoine dioxygenase): involved in, ISS

ethanolamine catabolic process (biological process, GO:0046336)
- glnA4 (Gamma-glutamylethanolamide synthetase GlnA4): involved in, IDA PMID:31113893

glutamate metabolic process (biological process, GO:0006536)
- glnA2: involved in, IDA PMID:35409114
- glnA4: involved in, IDA PMID:31113893
- glnA3 (Gamma-glutamylpolyamine synthetase GlnA3): involved in, IDA PMID:28487688; involved in, IDA PMID:35409114

glycerol metabolic process (biological process, GO:0006071)
- glpK1 (Glycerol kinase 1): involved in, ISS
- glpK2 (Glycerol kinase 2): involved in, ISS

guanosine tetraphosphate biosynthetic process (biological process, GO:0015970)
- relA (GTP pyrophosphokinase): involved in, IMP PMID:9294445

hyphal growth (biological process, GO:0030448)
- ssgB: involved in, IEP PMID:12111561; involved in, IEP PMID:16262781; involved in, IDA PMID:19567872

ketone biosynthetic process (biological process, GO:0042181)
- SCO5223: involved in, IMP (has output albaflavenone) PMID:18234666

melanin biosynthetic process (biological process, GO:0042438)
- SCO1206 (1,3,6,8-tetrahydroxynaphthalene synthase): involved in, IDA PMID:12905073; involved in, IDA PMID:15265863

mycothiol metabolic process (biological process, GO:0010126)
- mca (Mycothiol S-conjugate amidase): involved in, IMP PMID:18430082

mycothiol-dependent detoxification (biological process, GO:0010127)
- mca: involved in, IMP PMID:18430082

negative regulation of DNA-templated transcription (biological process, GO:0045892)
- hspR (Putative heat shock protein HspR): involved in, IMP PMID:9324243
- SCO2508 (Zinc uptake regulation protein): involved in, EXP PMID:19915027; involved in, EXP PMID:17400736
- furS (Fe regulatory protein): involved in, EXP PMID:10850993; involved in, IEP PMID:10850993
- bldD (HTH cro/C1-type domain-containing protein): involved in, IEP PMID:11298292; involved in, EXP PMID:11298292; involved in, EXP PMID:11401688

nitrogen utilization (biological process, GO:0019740)
- glnA: involved in, ISS

phosphoenolpyruvate-dependent sugar phosphotransferase system (biological process, GO:0009401)
- ptsH (Phosphocarrier protein HPr): involved in, IMP PMID:12533468

pigment metabolic process (biological process, GO:0042440)
- cyp158a1 (Biflaviolin synthase CYP158A1): involved in, IDA PMID:17614370
- cyp158a2 (Biflaviolin synthase CYP158A2): involved in, IDA PMID:15659395

plasma membrane organization (biological process, GO:0007009)
- clsA: involved in, IMP PMID:22409773

polyamine catabolic process (biological process, GO:0006598)
- glnA2: involved in, IDA PMID:35409114
- glnA3: involved in, IDA PMID:35409114

positive regulation of DNA-templated transcription (biological process, GO:0045893)
- adpA (HTH araC/xylS-type domain-containing protein): involved in, EXP PMID:24694298
- rbpA (RNA polymerase-binding protein RbpA): involved in, IDA PMID:23605043

positive regulation of L-leucine biosynthetic process (biological process, GO:2001278)
- SCO5552: involved in, IMP PMID:23065973

positive regulation of cell division (biological process, GO:0051781)
- ssgB: involved in, IDA PMID:21205868

post-translational protein modification (biological process, GO:0043687)
- SCO7548 (Formylglycine-generating enzyme): involved in, IDA PMID:18390551; involved in, IDA PMID:25931126

protein oxidation (biological process, GO:0018158)
- SCO7548: involved in, IDA PMID:25931126

proteolysis (biological process, GO:0006508)
- tri1 (Tricorn protease homolog 1): involved in, ISS
- tap (Tripeptidyl aminopeptidase): involved in, ISS
- tri2 (Putative tricorn protease homolog 2): involved in, ISS

putrescine catabolic process (biological process, GO:0009447)
- glnA2: involved in, IDA PMID:35409114
- glnA3: involved in, IDA PMID:28487688

regulation of sporulation (biological process, GO:0043937)
- whiA (Probable cell division protein WhiA): involved in, IMP PMID:10986251

response to carbon starvation (biological process, GO:0090549)
- glnA4: involved in, IEP PMID:31113893

response to nitrate starvation (biological process, GO:0090548)
- glnA4: involved in, IEP PMID:31113893

response to oxidative stress (biological process, GO:0006979)
- sigR (ECF RNA polymerase sigma factor SigR): involved in, IDA PMID:9755177

response to polyamine macromolecule (biological process, GO:1904583)
- glnA3: involved in, IMP PMID:35409114

response to redox state (biological process, GO:0051775)
- rsrA: involved in, IDA PMID:10428967

response to starvation (biological process, GO:0042594)
- glnA2: involved in, IEP PMID:35409114

response to toxic substance (biological process, GO:0009636)
- glnA2: involved in, IMP PMID:35409114
- glnA3: involved in, IMP PMID:35409114

sesquiterpene biosynthetic process (biological process, GO:0051762)
- SCO5223: involved in, IMP (has input (+)-epi-isozizaene; has output albaflavenone) PMID:19858213; involved in, IMP (has output albaflavenol) PMID:18234666

single-species biofilm formation (biological process, GO:0044010)
- SCO4281 (Diguanylate cyclase): involved in, IMP PMID:21515767

spermidine catabolic process (biological process, GO:0046203)
- glnA2: involved in, IDA PMID:35409114
- glnA3: involved in, IDA PMID:35409114

spermine catabolic process (biological process, GO:0046208)
- glnA2: involved in, IDA PMID:35409114
- glnA3: involved in, IDA PMID:35409114

spore wall assembly (biological process, GO:0042244)
- ssgB: involved in, IDA PMID:21205868; involved in, IMP PMID:22113698

spore wall biogenesis (biological process, GO:0070590)
- ssgB: involved in, IEP PMID:26002075

sporulation (biological process, GO:0043934)
- rsrA: involved in, IMP PMID:11251822
- ssgB: involved in, IEP PMID:26002075

terpene metabolic process (biological process, GO:0042214)
- SCO7701 (Geranyl diphosphate 2-C-methyltransferase): involved in, IDA PMID:18563898
- SCO7700 (2-methylisoborneol synthase): involved in, IDA PMID:18563898

translation (biological process, GO:0006412)
- rplB (Large ribosomal subunit protein uL2): involved in, ISS

triglyceride catabolic process (biological process, GO:0019433)
- SCO1725 (Lipase 1): involved in, IDA PMID:19041687

(R)-citramalate synthase activity (molecular function, GO:0043714)
- cimA ((R)-citramalate synthase): enables, ISS

2'-deoxyadenosine deaminase activity (molecular function, GO:0046936)
- add1 (Adenosine deaminase 1): enables, EXP PMID:21511036

2-oxoglutarate-dependent dioxygenase activity (molecular function, GO:0016706)
- ectD: enables, ISS

ATP binding (molecular function, GO:0005524)
- glnA2: enables, ISS
- glnA4: enables, ISS
- glnA3: enables, ISS
- glnA: enables, ISS

C-methyltransferase activity (molecular function, GO:0008169)
- SCO7701: enables, IDA PMID:18563898

D-amino-acid oxidase activity (molecular function, GO:0003884)
- dao: enables, ISS

DNA-binding transcription repressor activity (molecular function, GO:0001217)
- SCO2508: enables, IPI with RefSeq:NC_003888.3 PMID:17400736
- bldD: enables, IPI with RefSeq:NC_003888.3 PMID:11298292; enables, IPI with RefSeq:NC_003888.3 PMID:11401688

FAD binding (molecular function, GO:0071949)
- dao: enables, ISS

L-aspartate oxidase activity (molecular function, GO:0008734)
- nadB (L-aspartate oxidase): enables, ISS

L-malate dehydrogenase (NAD+) activity (molecular function, GO:0030060)
- mdh (Malate dehydrogenase): enables, EXP PMID:21071865

L-phosphoserine phosphatase activity (molecular function, GO:0036424)
- SCO1808 (Phosphoserine phosphatase): enables, EXP PMID:25848029

L-valine dehydrogenase (NAD+) activity (molecular function, GO:0043837)
- vdh (Valine dehydrogenase): enables, EXP PMID:2324704

NAD binding (molecular function, GO:0051287)
- gap (Glyceraldehyde-3-phosphate dehydrogenase): enables, ISS

S-adenosylmethionine-dependent methyltransferase activity (molecular function, GO:0008757)
- SCO7701: enables, IDA PMID:18563898

S-methyl-5-thioadenosine phosphorylase activity (molecular function, GO:0017061)
- pgeF (Peptidoglycan editing factor PgeF): enables, ISS

acid-ammonia (or amide) ligase activity (molecular function, GO:0016880)
- glnA2: enables, IDA PMID:35409114
- glnA4: enables, IDA PMID:31113893
- glnA3: enables, IDA PMID:28487688

acyltransferase activity, transferring groups other than amino-acyl groups (molecular function, GO:0016747)
- SCO1206: enables, IDA PMID:12905073; enables, IDA PMID:15265863

adenine deaminase activity (molecular function, GO:0000034)
- SCO2546: enables, IGI PMID:14643670

adenosine deaminase activity (molecular function, GO:0004000)
- add1: enables, EXP PMID:21511036
- pgeF: enables, ISS

bacterial-type RNA polymerase holo enzyme binding (molecular function, GO:0001108)
- hrdB (RNA polymerase principal sigma factor HrdB): enables, IDA PMID:23605043
- rbpA: enables, IDA PMID:23605043

beta-ketoacyl-acyl-carrier-protein synthase III activity (molecular function, GO:0033818)
- redP (Beta-ketoacyl-[acyl-carrier-protein] synthase III RedP): enables, EXP PMID:22136753
- fabH1 (Beta-ketoacyl-[acyl-carrier-protein] synthase III 1): enables, EXP PMID:22136753
- fabH2 (Beta-ketoacyl-[acyl-carrier-protein] synthase III 2): enables, EXP PMID:39913464

beta-ketodecanoyl-[acyl-carrier-protein] synthase activity (molecular function, GO:0061990)
- fabH2: enables, EXP PMID:39913464

calcium ion binding (molecular function, GO:0005509)
- SCO7548: enables, IDA PMID:18390551

carboxylesterase activity (molecular function, GO:0106435)
- SCO7513 (Lipase 2): enables, IDA
- SCO1725: enables, IDA

cardiolipin synthase (CMP-forming) activity (molecular function, GO:0043337)
- clsA: enables, IDA PMID:19439403

cupric ion binding (molecular function, GO:1903135)
- SCO7548: enables, IDA PMID:25931126

cyclic-nucleotide phosphodiesterase activity (molecular function, GO:0004112)
- SCO5495 (Phosphodiesterase): enables, IDA PMID:22753061

dimethylargininase activity (molecular function, GO:0016403)
- ddaH (N(G),N(G)-dimethylarginine dimethylaminohydrolase): enables, EXP PMID:10510241

formylglycine-generating oxidase activity (molecular function, GO:0120147)
- SCO7548: enables, IDA PMID:18390551; enables, IDA PMID:25931126

glucokinase activity (molecular function, GO:0004340)
- glkA (Glucokinase): enables, IMP PMID:1435260

glutamate binding (molecular function, GO:0016595)
- glnA2: enables, ISS

glutamate-cysteine ligase activity (molecular function, GO:0004357)
- glnA2: enables, IDA PMID:35409114

glutamate-putrescine ligase activity (molecular function, GO:0034024)
- glnA2: enables, IDA PMID:35409114
- glnA3: enables, IDA PMID:28487688; enables, IDA PMID:35409114

glutamine synthetase activity (molecular function, GO:0004356)
- glnA: enables, IMP PMID:10517584; enables, ISS

glyceraldehyde-3-phosphate dehydrogenase (NAD+) (phosphorylating) activity (molecular function, GO:0004365)
- gap: enables, ISS

glycerol kinase activity (molecular function, GO:0004370)
- glpK1: enables, ISS
- glpK2: enables, ISS

glycine-tRNA ligase activity (molecular function, GO:0004820)
- glyQS (Glycine--tRNA ligase): enables, ISS

heme binding (molecular function, GO:0020037)
- cyp158a1: enables, IDA PMID:17614370
- cyp158a2: enables, IDA PMID:15659395

histidinol-phosphatase activity (molecular function, GO:0004401)
- hisN: enables, IMP PMID:17851715

identical protein binding (molecular function, GO:0042802)
- chpH (Chaplin-H): enables, IPI with UniProtKB:Q9AD92 PMID:21628577
- rsbV (Anti-sigma-B factor antagonist): enables, IPI with UniProtKB:Q9WVX8 PMID:19201788
- rex (Redox-sensing transcriptional repressor Rex): enables, IPI with UniProtKB:Q9WX14 PMID:15642260
- SCO3548 (Histidine kinase/HSP90-like ATPase domain-containing protein): enables, IPI with UniProtKB:Q9X914 PMID:19201788

iron ion binding (molecular function, GO:0005506)
- ectD: enables, ISS
- cyp158a1: enables, IDA PMID:17614370
- cyp158a2: enables, IDA PMID:15659395

ligase activity (molecular function, GO:0016874)
- glnA4: enables, IDA PMID:31113893
- glnA3: enables, IDA PMID:28487688; enables, IDA PMID:35409114

magnesium ion binding (molecular function, GO:0000287)
- glnA2: enables, ISS
- glnA4: enables, ISS
- glnA3: enables, ISS

monooxygenase activity (molecular function, GO:0004497)
- cyp158a1: enables, IDA PMID:17614370
- SCO5223: enables, IDA PMID:18234666; enables, IMP (has input (+)-epi-isozizaene; has output albaflavenone) PMID:19858213
- cyp158a2: enables, IDA PMID:15659395

oxidoreductase activity, acting on paired donors, with incorporation or reduction of molecular oxygen (molecular function, GO:0016705)
- cyp158a1: enables, IDA PMID:17614370
- cyp158a2: enables, IDA PMID:15659395

oxidoreductase activity, acting on paired donors, with incorporation or reduction of molecular oxygen, NAD(P)H as one donor, and incorporation of one atom of oxygen (molecular function, GO:0016709)
- SCO3172 (Baeyer-Villiger monooxygenase): enables, IDA PMID:18051317
- SCO0300 (Baeyer-Villiger monooxygenase): enables, IDA PMID:18051317

phosphatase activity (molecular function, GO:0016791)
- SCO2771 (Phosphatase SCO2771): enables, IDA PMID:17851715
- hisN: enables, IDA PMID:17851715

phosphatidate phosphatase activity (molecular function, GO:0008195)
- SCO1102 (Phosphatidic acid phosphatase type 2/haloperoxidase domain-containing protein): enables, IDA PMID:23356794

phosphinothricin N-acetyltransferase activity (molecular function, GO:0102971)
- bar (Phosphinothricin N-acetyltransferase): enables, EXP PMID:1916276

phosphoenolpyruvate-protein phosphotransferase activity (molecular function, GO:0008965)
- ptsI (Phosphoenolpyruvate-protein phosphotransferase): enables, ISS

protein binding (molecular function, GO:0005515)
- SCO4677 (Histidine kinase/HSP90-like ATPase domain-containing protein): enables, IPI with UniProtKB:Q9RD40 PMID:18790871
- prs (Anti-sigma factor): enables, IPI with UniProtKB:Q9WVX8 PMID:20817765
- SCO0869 (STAS domain-containing protein): enables, IPI with UniProtKB:Q9L0G5 PMID:18790871
- sti1 (Subtilase-type protease inhibitor): enables, IPI with UniProtKB:Q9K3X9 PMID:18976279
- rsbV: enables, IPI with UniProtKB:Q9X914 PMID:19201788; enables, IPI with UniProtKB:Q9R3X8 PMID:20817765; enables, IPI with UniProtKB:Q9X914 PMID:20817765
- ssgB: enables, IPI with UniProtKB:P45500 PMID:21205868
- SCO3891 (Anti-sigma-M factor RsmA C-terminal extracellular domain-containing protein): enables, IPI with UniProtKB:O86856 PMID:19755120
- hrdB: enables, IPI with UniProtKB:Q9RKY0 PMID:23605043
- ftsZ: enables, IPI with UniProtKB:Q9L268 PMID:21205868
- SCO3548: enables, IPI with UniProtKB:Q9WVX8 PMID:19201788; enables, IPI with UniProtKB:Q9WVX8 PMID:20817765
- SCO1355 (P/Homo B domain-containing protein): enables, IPI with UniProtKB:P61152 PMID:18976279
- rbpA: enables, IPI with UniProtKB:P18183 PMID:23605043

protein dimerization activity (molecular function, GO:0046983)
- glyQS: enables, ISS

quinol-cytochrome-c reductase activity (molecular function, GO:0008121)
- qcrB (Cytochrome bc1 complex cytochrome b subunit): enables, ISS

sequence-specific DNA binding (molecular function, GO:0043565)
- bldD: enables, IPI with RefSeq:NC_003888.3 PMID:10542188

serine-type peptidase activity (molecular function, GO:0008236)
- tri1: enables, ISS
- tri2: enables, ISS

sesquiterpene synthase activity (molecular function, GO:0010334)
- SCO5223: enables, IMP (has input farnesyl diphosphate; has output farnesene) PMID:19858213; enables, IMP (has output albaflavenol) PMID:18234666

sigma factor activity (molecular function, GO:0016987)
- sigR: enables, IDA PMID:9755177
- hrdB: enables, IDA PMID:16629670

sigma factor antagonist activity (molecular function, GO:0016989)
- rsrA: enables, IDA PMID:10428967

structural constituent of ribosome (molecular function, GO:0003735)
- rplB: enables, ISS
- rplK (Large ribosomal subunit protein uL11): enables, IMP PMID:9413432

terpene synthase activity (molecular function, GO:0010333)
- SCO5223: enables, IDA PMID:19858213
- SCO7700: enables, IDA PMID:18563898

thioredoxin-disulfide reductase (NADPH) activity (molecular function, GO:0004791)
- trxB (Thioredoxin reductase): enables, ISS

transcription cis-regulatory region binding (molecular function, GO:0000976)
- SCO2508: enables, IPI with RefSeq:NC_003888.3 PMID:17400736
- bldD: enables, IPI with RefSeq:NC_003888.3 PMID:11298292; enables, IPI with RefSeq:NC_003888.3 PMID:11401688

triacylglycerol lipase activity (molecular function, GO:0004806)
- SCO7513: enables, TAS
- SCO1725: enables, IDA PMID:19041687; enables, TAS

triose-phosphate isomerase activity (molecular function, GO:0004807)
- tpiA (Triosephosphate isomerase): enables, EXP PMID:26206330

tripeptide aminopeptidase activity (molecular function, GO:0045148)
- tap: enables, ISS

xylitol oxidase activity (molecular function, GO:0050582)
- xyoA (Alditol oxidase): enables, EXP PMID:17517896

zinc ion binding (molecular function, GO:0008270)
- rsrA: enables, IMP PMID:11251822
- rbpA: enables, IMP PMID:23605043

cell septum (cellular component, GO:0030428)
- ssgB: located in, IDA PMID:19567872; located in, IDA PMID:21205868; located in, IMP PMID:14513208

cell surface (cellular component, GO:0009986)
- chpE (Chaplin-E): located in, EXP PMID:12832396; located in, EXP PMID:17462011; located in, EXP PMID:12832397
- chpH: located in, EXP PMID:12832396; located in, EXP PMID:12832397
- chpF (Chaplin-F): located in, EXP PMID:12832396; located in, EXP PMID:12832397
- chpG (Chaplin-G): located in, EXP PMID:12832397; located in, EXP PMID:12832396
- chpD (Chaplin-D): located in, EXP PMID:12832396; located in, EXP PMID:12832397

cytoplasm (cellular component, GO:0005737)
- dao: located in, ISS
- nadB: located in, ISS
- glkA: located in, ISS
- obg (GTPase Obg): located in, EXP PMID:9786189
- glnA: located in, ISS; is active in, ISS
- dnaN (Beta sliding clamp): located in, ISS
- sihF (Integration host factor): located in, EXP PMID:23427309

cytosol (cellular component, GO:0005829)
- SCO5223: located in, IDA PMID:19858213

division septum (cellular component, GO:0000935)
- ftsZ: part of, IDA PMID:19156202

divisome complex (cellular component, GO:1990586)
- ssgB: part of, IDA PMID:21205868

extracellular region (cellular component, GO:0005576)
- ramS (Lanthionine-containing peptide SapB precursor RamS): located in, EXP PMID:22309453; located in, EXP PMID:2032288
- SCO5461 (Guanine-specific ADP-ribosyl transferase): located in, EXP PMID:23212047
- chpC (Chaplin-C): located in, EXP PMID:22296345
- tap: located in, ISS
- SCO7513: located in, IDA
- SCO1725: located in, IDA PMID:19041687; located in, IDA

gas vesicle (cellular component, GO:0031411)
- gvpJ2 (Probable gas vesicle protein J2): located in, ISS
- gvpJ1 (Probable gas vesicle protein J1): located in, ISS

large ribosomal subunit (cellular component, GO:0015934)
- rplB: part of, ISS

peptidoglycan-based cell wall (cellular component, GO:0009274)
- dao: located in, ISS

pilus (cellular component, GO:0009289)
- chpE: located in, EXP PMID:19682261
- chpH: located in, EXP PMID:19682261
- chpF: located in, EXP PMID:19682261
- chpD: located in, EXP PMID:19682261

plasma membrane (cellular component, GO:0005886)
- ramS: located in, EXP PMID:22486809
- obg: located in, EXP PMID:9786189
- ramC (Probable SapB synthase): located in, EXP PMID:12169618

proteasome core complex, alpha-subunit complex (cellular component, GO:0019773)
- prcA (Proteasome subunit alpha): part of, ISS

proteasome core complex, beta-subunit complex (cellular component, GO:0019774)
- prcB (Proteasome subunit beta): part of, ISS

protein-DNA complex (cellular component, GO:0032993)
- SCO2508: part of, IPI with RefSeq:NC_003888.3 PMID:17400736
- bldD: part of, IPI with RefSeq:NC_003888.3 PMID:10542188; part of, IPI with RefSeq:NC_003888.3 PMID:11298292; part of, IPI with RefSeq:NC_003888.3 PMID:11401688

spore wall (cellular component, GO:0031160)
- ramS: located in, EXP PMID:9822824; located in, EXP PMID:2450872; located in, EXP PMID:22309453
- ssgB: located in, IMP PMID:22113698
- rdlB (Rodlin protein RdlB): located in, EXP PMID:28211492
- rdlA (Rodlin protein RdlA): located in, EXP PMID:28211492

Organism: Streptomyces coelicolor A3(2)
